Organism: Mus musculus
Source: MSigDB 2026.2.Mm, Mammalian Phenotype Ontology

Members (9):
- Ang (angiogenin, ribonuclease, RNase A family, 5)
- Babam1 (BRISC and BRCA1 A complex member 1)
- Bloc1s2 (biogenesis of lysosomal organelles complex-1, subunit 2)
- Gt(ROSA)26Sor (gene trap ROSA 26, Philippe Soriano)
- Matn4 (matrilin 4)
- Ociad1 (OCIA domain containing 1)
- Phf19 (PHD finger protein 19)
- Rpl27a (ribosomal protein L27A)
- Spi1 (Spi-1 proto-oncogene)

Gene list: MP_INCREASED_HEMATOPOIETIC_STEM_CELL_PROLIFERATION
increase in the expansion rate of a hematopoietic stem cell population by cell division
Exact source: MP:0011902
